microRNA set: positive regulation of mitotic nuclear division
Species: Homo sapiens
Database: miEAA, miRPathDB GO Biological process mature

microRNAs (4):
- hsa-miR-100-5p
- hsa-miR-29b-3p
- hsa-miR-30a-3p
- hsa-miR-675-5p
